Organism: Homo sapiens
Source: Harmonizome dataset DrugBank Drug Targets
Set type: drug
Association: protein-drug associations by manual literature curation
Measurement: association by literature curation

Genes (22):
PRKAB2 SLC22A6 NFKBIA NFKB2 IKBKB AKR1C1 NFKB1 PTGS2 PRKAG2 EDNRA PRKAA2 PRKAG1 CYP2C8 RPS6KA3 PRKAA1 HSPA5 TP53 SLC22A7 PRKAG3 PRKAB1 ALB PTGS1

Gene list: Acetylsalicylic acid
Benzoic acid carrying an acetoxy group at the 2-position. A non-steroidal anti-inflammatory drug with moA cyclooxygenase inhibitor activity. (Chemical Entities of Biological Interest Ontology, CHEBI_15365)
Link: http://www.drugbank.ca/drugs/DB00945
